microRNA set: NONMMUG040753
Species: Mus musculus
Database: miEAA, NPInter precursor

microRNAs (1):
mmu-mir-21a
